microRNA set: connective tissue development (GO:0061448)
Species: Homo sapiens
Database: miEAA, GO Annotations indirect mature

microRNAs (14):
- hsa-miR-1225-3p
- hsa-miR-1233-3p
- hsa-miR-18a-3p
- hsa-miR-2355-5p
- hsa-miR-3943
- hsa-miR-4286
- hsa-miR-4313
- hsa-miR-484
- hsa-miR-6734-3p
- hsa-miR-6752-3p
- hsa-miR-6801-3p
- hsa-miR-6810-3p
- hsa-miR-6886-3p
- hsa-miR-938
